frontotemporal dementia and/or amyotrophic lateral sclerosis 7
Xenopus laevis, Alliance of Genome Resources disease annotations

A frontotemporal dementia and/or amyotrophic lateral sclerosis that has material basis in heterozygous mutation in CHMP2B on 3p11.2.

Identifier: DOID:0111227
Synonyms: ALS17; ALS17 (FORMERLY); amyotrophic lateral sclerosis 17; AMYOTROPHIC LATERAL SCLEROSIS 17 (FORMERLY); amyotrophic lateral sclerosis type 17; CHMP2B-RELATED
Parent terms: is a Frontotemporal Dementia and/or Amyotrophic Lateral Sclerosis
Evidence codes: IEA electronic annotation

Associated genes (2):
- chmp2b.L (charged multivesicular body protein 2B L homeolog): implicated via orthology, IEA based on CHMP2B (Hsa)
- chmp2b.S (charged multivesicular body protein 2B S homeolog): implicated via orthology, IEA based on CHMP2B (Hsa)
